renal coloboma syndrome
Homo sapiens, DISEASES (Jensen lab), knowledge channel; confidence from 1 to 5

A syndrome characterized by optic nerve coloboma and renal disease that has material basis in heterozygous mutation in the PAX2 gene on chromosome 10q24.

Identifier: DOID:0090006
Synonyms: CAKUT with or without ocular abnormalities; coloboma of optic nerve with renal disease; Coloboma-Ureteral-Renal Syndrome; CONGENITAL ANOMALIES OF THE KIDNEY AND URINARY TRACT WITH OR WITHOUT OCULAR ABNORMALITIES; isolated renal hypoplasia; Optic coloboma, vesicoureteral reflux, and renal anomalies
Parent terms: is a autosomal dominant disease; is a congenital anomalies of the kidney and urinary tract; is a kidney failure; is a coloboma; is a syndrome

Genes annotated directly (1):
- PAX2 (paired box 2): confidence 5, MedlinePlus
